# negative regulation of ectodermal cell fate specification

Organism: Mus musculus
Source: Gene Ontology annotations
Aspect: biological process
Evidence codes: ISO sequence orthology

Any process that restricts, stops or prevents a cell from specifying into an ectoderm cell.

Genes annotated directly (1):
- Fzd7 (frizzled class receptor 7): involved in, ISO

Identifier: GO:0042666
Synonyms: down regulation of ectodermal cell fate specification; down-regulation of ectodermal cell fate specification; downregulation of ectodermal cell fate specification; negative regulation of ectoderm cell fate specification; suppression of ectoderm cell fate; suppression of ectodermal cell fate
Parent terms: is a negative regulation of cell fate specification; is a regulation of ectodermal cell fate specification
Regulates: negatively regulates ectodermal cell fate specification
